Organism: Caenorhabditis elegans
Source: WormEnrichr library GO Biological Process AutoRIF Predicted zscore
Set type: genes predicted for the term from their co-expression with genes already linked to it

Genes (200):
ist-1, rgs-6, bam-2, egl-10, unc-73, nep-26, R04E5.8, mvk-1, fmil-1, T01D3.3, unc-108, unc-80, mig-10, nhr-20, dpy-21, F39C12.1, F28C1.3, pde-3, ksr-1, unc-2, nca-2, scd-1, tpa-1, egl-8, zfh-2,
M02E1.1, rpm-1, M03C11.1, olrn-1, ldb-1, zoo-1, unc-70, gbb-1, atf-7, rbc-1, mtm-5, egl-19, din-1, twk-2, nrx-1, lin-59, K10C3.4, dys-1, F53A2.9, ten-1, spv-1, hmr-1, wdfy-3, nhr-40, sam-10,
zag-1, egl-27, pitp-1, unc-26, wnk-1, nhl-3, F47D12.9, fkh-7, nhr-4, gei-8, unc-33, aex-3, fnip-2, Y97E10AR.1, pqn-62, gpa-7, Y32H12A.8, set-16, jmjd-2, csnk-1, ptp-3, pqn-41, mig-38, F52G3.1, spat-3,
mpk-1, let-607, hlh-30, Y43F8C.3, cbp-1, ehs-1, unc-34, syd-2, clip-1, plx-1, adm-2, pdzd-8, pptr-1, W06H8.6, T13H5.1, ulp-4, dlk-1, unc-51, kin-19, jph-1, Y39G10AR.11, ags-3, unc-16, F26F12.3, let-526,
F58D5.5, ipla-2, lst-2, nhr-19, gid-2, bet-1, grk-1, T28B11.1, ark-1, jac-1, hpk-1, plc-1, unc-13, plx-2, unc-94, chd-7, let-19, ncl-1, dpy-22, obr-3, rgs-1, tex-2, acy-1, frm-3, unc-103,
ckr-2, F46H5.4, pac-1, qui-1, nsy-1, hda-4, nhr-138, hif-1, hsf-1, sup-37, spc-1, camt-1, nlr-1, baz-2, tol-1, lin-14, unc-44, daf-3, dsh-1, bug-1, epn-1, sek-1, Y54G2A.26, snx-27, sma-9,
nhr-1, daf-1, nhr-88, dop-5, ptp-1, daf-19, miz-1, sea-2, lrp-2, inx-1, ncx-3, fln-2, vhp-1, dyn-1, F57A8.1, ogt-1, lst-6, tom-1, K05F1.6, myrf-2, mnk-1, F54C8.6, afd-1, mbk-2, unc-10,
sax-7, gpb-1, dip-2, K09F5.6, dct-1, C17H11.6, T10D4.6, pef-1, daf-5, madd-2, F33G12.6, frm-7, magi-1, pkc-1, zfp-1, frm-1, ced-1, mpz-1, che-3, cls-3, frl-1, daf-4, toca-1, tps-1, epc-1

Gene set: regulation of protein serine/threonine kinase activity (GO:0071900)
